Disease: anxiety disorder
Species: Mus musculus
Database: Alliance of Genome Resources disease annotations
Description: A cognitive disorder that involves an excessive, irrational dread of everyday situations.
Identifier: DOID:2030
Synonyms: anxiety; anxiety disorders; anxiety neuroses; anxiety state; neurotic anxiety state
Parent terms: is a cognitive disorder
Child terms with annotated genes: separation anxiety disorder (1); obsessive-compulsive disorder (7); neurocirculatory asthenia (8); generalized anxiety disorder (6); post-traumatic stress disorder (18); phobic disorder (3); panic disorder (9); acute stress disorder (21)
Evidence codes: IEA electronic annotation; TAS traceable author statement

Associated genes (49):
- Crhbp (corticotropin releasing hormone binding protein): implicated via orthology, IEA based on CRHBP (Hsa)
- Lef1 (lymphoid enhancer binding factor 1): implicated via orthology, IEA based on lef1 (Dre)
- Homer1 (homer scaffolding protein 1): implicated via orthology, IEA based on Homer1 (Rno)
- Scn1a (sodium channel, voltage-gated, type I, alpha): implicated via orthology, IEA based on scn1lab (Dre)
- Slc18a2 (solute carrier family 18 (vesicular monoamine), member 2): implicated via orthology, IEA based on slc18a2 (Dre)
- Manea (mannosidase, endo-alpha): implicated via orthology, IEA based on MANEA (Hsa)
- Scn9a (sodium channel, voltage-gated, type IX, alpha): implicated via orthology, IEA based on scn1lab (Dre)
- Cnr2 (cannabinoid receptor 2): implicated via orthology, IEA based on cnr2 (Dre)
- Elk1 (ETS transcription factor ELK1): marker via orthology, IEA based on Elk1 (Rno)
- Tsc2 (TSC complex subunit 2): implicated via orthology, IEA based on tsc2 (Dre)
- Arc (activity regulated cytoskeletal-associated protein): implicated via orthology, IEA based on Arc (Rno)
- Cyp3a41a (cytochrome P450, family 3, subfamily a, polypeptide 41A): implicated via orthology, IEA based on Cyp3a2 (Rno)
- Slc6a4 (solute carrier family 6 (neurotransmitter transporter, serotonin), member 4): implicated via orthology, IEA based on SLC6A4 (Hsa), Slc6a4 (Rno)
- Cyp3a41b (cytochrome P450, family 3, subfamily a, polypeptide 41B): implicated via orthology, IEA based on Cyp3a2 (Rno)
- Htr1a (5-hydroxytryptamine (serotonin) receptor 1A): implicated, TAS (Htr1a<tm1Rhn>) PMID:9826725; TAS (Htr1a<tm1Rhn>) PMID:20152131 | marker via orthology, IEA based on Htr1a (Rno) | implicated via orthology, IEA based on HTR1A (Hsa)
- Hdac2 (histone deacetylase 2): implicated via orthology, IEA based on Hdac2 (Rno)
- Esr2 (estrogen receptor 2 (beta)): implicated via orthology, IEA based on Esr2 (Rno)
- Hcn1 (hyperpolarization activated cyclic nucleotide gated potassium channel 1): implicated via orthology, IEA based on Hcn1 (Rno)
- Avp (arginine vasopressin): implicated via orthology, IEA based on Avp (Rno)
- Scn7a (sodium channel, voltage-gated, type VII, alpha): implicated via orthology, IEA based on scn1lab (Dre)
- Npy1r (neuropeptide Y receptor Y1): implicated via orthology, IEA based on Npy1r (Rno)
- Scn3a (sodium channel, voltage-gated, type III, alpha): implicated via orthology, IEA based on scn1lab (Dre)
- Gad1 (glutamate decarboxylase 1): implicated via orthology, IEA based on GAD1 (Hsa) | marker via orthology, IEA based on Gad1 (Rno)
- Bdnf (brain derived neurotrophic factor): marker via orthology, IEA based on Bdnf (Rno)
- Dnmt3b (DNA methyltransferase 3B): marker via orthology, IEA based on Dnmt3b (Rno)
- Cyp3a16 (cytochrome P450, family 3, subfamily a, polypeptide 16): implicated via orthology, IEA based on Cyp3a2 (Rno)
- Scn2a (sodium channel, voltage-gated, type II, alpha): implicated via orthology, IEA based on scn1lab (Dre)
- Ctnnd2 (catenin delta 2): implicated via orthology, IEA based on CTNND2 (Hsa)
- Mc4r (melanocortin 4 receptor): marker via orthology, IEA based on Mc4r (Rno)
- L1cam (L1 cell adhesion molecule): marker via orthology, IEA based on L1cam (Rno)
- Crp (C-reactive protein, pentraxin-related): marker via orthology, IEA based on CRP (Hsa)
- Htr2c (5-hydroxytryptamine (serotonin) receptor 2C): implicated via orthology, IEA based on Htr2c (Rno)
- Ncor1 (nuclear receptor co-repressor 1): implicated via orthology, IEA based on Ncor1 (Rno)
- Cyp3a11 (cytochrome P450, family 3, subfamily a, polypeptide 11): implicated via orthology, IEA based on Cyp3a2 (Rno)
- Drd2 (dopamine receptor D2): implicated via orthology, IEA based on DRD2 (Hsa)
- Ntrk2 (neurotrophic tyrosine kinase, receptor, type 2): marker via orthology, IEA based on Ntrk2 (Rno)
- Nodal (nodal growth differentiation factor): implicated via orthology, IEA based on spaw (Dre)
- Tph2 (tryptophan hydroxylase 2): implicated via orthology, IEA based on Tph2 (Rno); IEA based on TPH2 (Hsa)
- Adra2a (adrenergic receptor, alpha 2a): implicated via orthology, IEA based on Adra2a (Rno)
- Fntb (farnesyltransferase, CAAX box, beta): implicated via orthology, IEA based on FNTB (Hsa)
- Sat1 (spermidine/spermine N1-acetyl transferase 1): implicated via orthology, IEA based on SAT1 (Hsa)
- Htr1b (5-hydroxytryptamine (serotonin) receptor 1B): implicated via orthology, IEA based on Htr1b (Rno)
- Avpr1b (arginine vasopressin receptor 1B): implicated via orthology, IEA based on Avpr1b (Rno)
- Htr7 (5-hydroxytryptamine (serotonin) receptor 7): implicated via orthology, IEA based on Htr7 (Rno)
- Gdnf (glial cell line derived neurotrophic factor): implicated via orthology, IEA based on GDNF (Hsa)
- Creb1 (cAMP responsive element binding protein 1): marker via orthology, IEA based on Creb1 (Rno)
- Pomc (pro-opiomelanocortin-alpha): marker via orthology, IEA based on Pomc (Rno)
- Sms (spermine synthase): implicated via orthology, IEA based on SMS (Hsa)
- Npy (neuropeptide Y): implicated via orthology, IEA based on NPY (Hsa)

Further genes annotated to more specific terms (37):
- Ache (acetylcholinesterase)
- Adcyap1r1 (adenylate cyclase activating polypeptide 1 receptor 1)
- Ank3 (ankyrin 3, epithelial)
- Bax (BCL2-associated X protein)
- Bcl2 (B cell leukemia/lymphoma 2)
- Casp12 (caspase 12)
- Casp9 (caspase 9)
- Cckbr (cholecystokinin B receptor)
- Cntnap2 (contactin associated protein-like 2)
- Comt (catechol-O-methyltransferase)
- Crh (corticotropin releasing hormone)
- Dbh (dopamine beta hydroxylase)
- Gnas (GNAS complex locus)
- Gnb3 (guanine nucleotide binding protein (G protein), beta 3)
- Gper1 (G protein-coupled estrogen receptor 1)
- Grin2a (glutamate receptor, ionotropic, NMDA2A (epsilon 1))
- Hras (Hras proto-oncogene, GTPase)
- Hspa5 (heat shock protein family A (Hsp70) member 5)
- Htr2a (5-hydroxytryptamine (serotonin) receptor 2A)
- Il2 (interleukin 2)
- Maoa (monoamine oxidase A)
- Mbl2 (mannose-binding lectin (protein C) 2)
- Mdm2 (MDM2 proto-oncogene)
- Med12 (mediator complex subunit 12)
- mt-Nd2 (NADH dehydrogenase 2, mitochondrial)
- Ngf (nerve growth factor)
- Nppb (natriuretic peptide type B)
- Nps (neuropeptide S)
- Npsr1 (neuropeptide S receptor 1)
- Nr3c1 (nuclear receptor subfamily 3, group C, member 1)
- Oprm1 (opioid receptor, mu 1)
- Pdia3 (protein disulfide isomerase associated 3)
- Sigmar1 (sigma non-opioid intracellular receptor 1)
- Slc6a2 (solute carrier family 6 (neurotransmitter transporter, noradrenalin), member 2)
- Slc6a3 (solute carrier family 6 (neurotransmitter transporter, dopamine), member 3)
- Wfs1 (wolframin ER transmembrane glycoprotein)
- Zfp462 (zinc finger protein 462)
